Indomethacin
Homo sapiens, Harmonizome dataset DrugBank Drug Targets

Link: http://www.drugbank.ca/drugs/DB00328
Set type: drug
Association: protein-drug associations by manual literature curation
Measurement: association by literature curation

Genes (28):
- GLO1 (glyoxalase I)
- PPARG (peroxisome proliferator activated receptor gamma)
- ALB (albumin)
- CES1 (carboxylesterase 1)
- SLCO1A2 (solute carrier organic anion transporter family member 1A2)
- UGT2B7 (UDP glucuronosyltransferase family 2 member B7)
- SLC22A11 (solute carrier family 22 member 11)
- PTGR2 (prostaglandin reductase 2)
- PPARA (peroxisome proliferator activated receptor alpha)
- PLA2G2A (phospholipase A2 group IIA)
- CYP2C19 (cytochrome P450 family 2 subfamily C member 19)
- UGT1A9 (UDP glucuronosyltransferase family 1 member A9)
- PTGDR2 (prostaglandin D2 receptor 2)
- ABCC3 (ATP binding cassette subfamily C member 3)
- ABCC6 (ATP binding cassette subfamily C member 6)
- CYP2C9 (cytochrome P450 family 2 subfamily C member 9)
- UGT1A1 (UDP glucuronosyltransferase family 1 member A1)
- SLC22A6 (solute carrier family 22 member 6)
- SLC22A7 (solute carrier family 22 member 7)
- ABCB1 (ATP binding cassette subfamily B member 1)
- PTGS1 (prostaglandin-endoperoxide synthase 1)
- ABCC4 (ATP binding cassette subfamily C member 4 (PEL blood group))
- ABCC11 (ATP binding cassette subfamily C member 11)
- ABCC2 (ATP binding cassette subfamily C member 2)
- PTGS2 (prostaglandin-endoperoxide synthase 2)
- SLC22A8 (solute carrier family 22 member 8)
- ABCC1 (ATP binding cassette subfamily C member 1 (ABCC1 blood group))
- SLC10A1 (solute carrier family 10 member 1)
